# decreased RNA level during cellular response to methyl methanesulfonate

Organism: Schizosaccharomyces pombe
Source: PomBase single-locus phenotype annotations

A cell phenotype observed in the vegetative growth phase of the life cycle in which the amount of RNA measured in a cell during a cellular response to methyl methanesulfonate is lower than normal. Total RNA or a specific RNA may be affected.

Genes whose perturbation gives this phenotype (10):
- cdc10 (DNA-binding transcription factor, MBF transcription factor complex subunit Cdc10): cdc10-2E (amino_acid_mutation, Not assayed or wild type, transcript expression level) PMID:19750219
- cds1 (replication checkpoint kinase cds1): cds1delta (deletion, transcript expression level) PMID:12514100; cds1delta (deletion, transcript expression level) PMID:19750219
- chk1 (protein kinase Chk1): chk1delta (deletion, transcript expression level) PMID:12514100
- hus1 (checkpoint clamp complex protein Hus1): hus1delta (deletion, transcript expression level) PMID:11073995
- rad1 (checkpoint clamp complex protein Rad1): rad1delta (deletion, transcript expression level) PMID:11073995
- rad17 (RFC-like checkpoint protein Rad17): rad17delta (deletion, transcript expression level) PMID:11073995; rad17delta (deletion, transcript expression level) PMID:12514100
- rad26 (ATR checkpoint kinase regulatory subunit Rad26): rad26delta (deletion, transcript expression level) PMID:11073995
- rad3 (ATR checkpoint kinase Rad3): rad3delta (deletion, transcript expression level) PMID:11073995; rad3delta (deletion, transcript expression level) PMID:12514100; rad3delta (deletion, transcript expression level) PMID:19750219
- rad51 (RecA family recombinase RAD51): rad51-CT2CA (nucleotide_mutation, Not assayed or wild type, transcript expression level) PMID:11073995
- rad9 (checkpoint clamp complex protein Rad9): rad9delta (deletion, transcript expression level) PMID:11073995; rad9delta (deletion, transcript expression level) PMID:12514100

Identifier: FYPO:0003142
Synonyms: decreased RNA level during cellular response to methyl methanesulfonate during vegetative growth; decreased RNA level during cellular response to methyl methanesulphonate; decreased RNA level during cellular response to MMS; decreased transcript level during cellular response to methyl methanesulfonate; reduced RNA level during cellular response to methyl methanesulfonate
Parent terms: is a decreased RNA level during vegetative growth
